peroxisomal acyl-CoA oxidase deficiency
Drosophila melanogaster, Alliance of Genome Resources disease annotations

A peroxisomal disease that is characterized by hypotonia and seizures in the neonatal period and neurological regression in early infancy that has material basis in homozygous mutation in the ACOX1 gene on chromosome 17q25.1.

Identifier: DOID:0050797
Synonyms: ACYL-COA OXIDASE DEFICIENCY; peroxisomal acyl-coenzyme A oxidase; pseudoneonatal adrenoleukodystrophy; straight-chain ACYL-COA oxidase deficiency
Parent terms: is a autosomal recessive disease; is a adrenoleukodystrophy; is a lipid metabolism disorder; is a peroxisomal disease
Evidence codes: IEA electronic annotation

Associated genes (4):
- CG4586 (uncharacterized protein): implicated via orthology, IEA based on ACOX1 (Hsa), Acox1 (Mmu)
- ACOX1 (acyl-CoA oxidase 1): implicated via orthology, IEA based on ACOX1 (Hsa), Acox1 (Mmu)
- Acox57D-p (acyl-Coenzyme A oxidase at 57D proximal): implicated via orthology, IEA based on ACOX1 (Hsa), Acox1 (Mmu)
- Acox57D-d (acyl-Coenzyme A oxidase at 57D distal): implicated via orthology, IEA based on ACOX1 (Hsa), Acox1 (Mmu)
